macrophage colony-stimulating factor receptor activity
Canis lupus familiaris, Gene Ontology annotations

Combining with macrophage colony-stimulating factor (M-CSF) receptor ligand and transmitting the signal from one side of the membrane to the other to initiate a change in cell activity by catalysis of the reaction: ATP + a protein-L-tyrosine = ADP + a protein-L-tyrosine phosphate.

Identifier: GO:0005011
Synonyms: M-CSF receptor activity; macrophage colony stimulating factor receptor activity
Parent terms: is a transmembrane receptor protein tyrosine kinase activity
Aspect: molecular function
Evidence codes: IBA biological aspect of ancestor; IEA electronic annotation

Genes annotated directly (1):
- CSF1R (colony stimulating factor 1 receptor): enables, IBA; IEA
